Gene list: Calu-3
Species: Homo sapiens
Database: Harmonizome dataset Sanger Dependency Map Cancer Cell Line Proteomics
Description: cell line derived from Non-Small Cell Lung Carcinoma Metastasis (Cell Model Passports, SIDM00922)
Link: https://cellmodelpassports.sanger.ac.uk/passports/SIDM00922
Set type: cell line
Association: gene-cell line associations by differential expression of genes across cell lines
Measurement: protein expression by mass spectrometry

Higher abundance (99):
AARS2, ACACA, ACOT13, ADAM10, ADAM9, ALG2, ANKLE2, ANXA11, ANXA4, AP1B1, ARMC8, ATP1A2, ATP2C1, BCAP31, BRI3BP, C1orf116, CAST, CCDC81, CD59, CHLSN, CLINT1, CLMN, COQ5, CRYZ, CSN3,
CTSC, CWC25, DDX50, DDX55, DNM1, EHHADH, ERBB2, ERCC4, FBXL18, FDFT1, FXR1, GCSH, GRB7, GTF2B, HIP1R, HMGA1, HNRNPH2, HTATSF1, ISG20L2, KIAA0319L, KRT13, KRT23, LANCL2, LARP4B, LMAN1,
LOC101929615, LSR, MACF1, MAK16, MBP, MCCC1, MEN1, MIEN1, MLEC, MLH1, MMS19, MRI1, MRM1, MSL1, MYO6, OR4E2, OSBPL11, PARD6B, PDZD11, PHLDA1, PLCH1, PLEKHA7, PREPL, PRKAR2B, PURB,
QSOX1, RPAP1, RPP38, SDF4, SIPA1, SLC12A2, SLC9A6, SMARCE1, SNAPC4, SPATS2L, SRSF9, SYNE2, SYTL2, TCN2, TESC, THEM6, THOC1, TMED2, TMED5, TMOD1, TOP2A, TRBV7-6, TUFM, VPS41

Lower abundance (100):
C2CD2L, GALNT7, FARS2, ERC1, COG8, GLT8D1, UAP1, COMMD5, CPSF4, DOCK7, IPO5, SPATA20, GPR35, SHC1, TRAPPC2L, DPYD, GAPVD1, CFL2, SORBS1, OTUD6B, SIRT3, PTDSS2, CEP41, LAMTOR5, NUP85,
RTTN, PCDHGB7, POLR3A, ASNS, CEBPZOS, NLGN1, CNTN5, MAP7D3, PCCA, TOP3A, PDCL, FLAD1, ACAD10, CENPV, TOM1L1, SRP14, TEX10, SLC25A6, HDDC2, DCAF7, STAG1, RMDN1, BRI3, EIF4E2, LAMTOR2,
TRIM59, C5orf24, ECHDC1, LTV1, MICAL3, ATP2A3, PECR, DCTN1, POGLUT1, DPM1, C12orf57, LOC105369971, EIF2AK4, C2CD2, CCDC12, DCUN1D5, SLAIN2, CATSPER3, UGT8, NOC4L, CDK9, COX8A, PATL1, FNTA, DCTN4,
EPHB4, GNA13, BEND3, CLASP2, MAP2K4, GGA1, IAH1, POSTN, PMPCB, LAMTOR1, DHFR, XRN2, SYAP1, AKAP12, ASPSCR1, GRHPR, HSD17B7, ZPR1, ORC1, GXYLT1, URB1, UBASH3B, SIGMAR1, SDK2, RBM26
